GO term: NAD+-protein-arginine ADP-ribosyltransferase activity
Species: Canis lupus familiaris
Database: Gene Ontology annotations
Description: Catalysis of the reaction: L-arginyl-[protein] + NAD+ = H+ + (ADP-D-ribosyl)-L-arginyl-[protein] + nicotinamide.
Identifier: GO:0106274
Synonyms: NAD(+):L-arginine ADP-D-ribosyltransferase activity; NAD(P)(+)--arginine ADP-ribosyltransferase activity; NAD(P)+:L-arginine ADP-D-ribosyltransferase activity; peptidyl-arginine ADP-ribosylation activity; protein-arginine ADP-ribosyltransferase activity
Parent terms: is a NAD+-protein mono-ADP-ribosyltransferase activity
Aspect: molecular function
Evidence codes: IEA electronic annotation

Genes annotated directly: enables, IEA (4):
ART4 ART1 ART3 ART5
